folic acid-containing compound metabolic process
Homo sapiens, Gene Ontology annotations

The chemical reactions and pathways involving a folic acid-containing compound, i.e. any of a group of heterocyclic compounds based on the pteroic acid skeleton conjugated with one or more L-glutamic acid or L-glutamate units.

Identifier: GO:0006760
Synonyms: folate and derivative metabolic process; folate and derivative metabolism; folate-containing compound metabolic process; folate-containing compound metabolism; folic acid and derivative metabolic process; folic acid and derivative metabolism
Parent terms: is a modified amino acid metabolic process; is a pteridine-containing compound metabolic process
Child terms with annotated genes: folic acid-containing compound biosynthetic process (17); folic acid-containing compound catabolic process (4); dihydrofolate metabolic process (3); tetrahydrofolate metabolic process (19); folic acid metabolic process (14); tetrahydrofolylpolyglutamate metabolic process (2)
Aspect: biological process
Evidence codes: IDA direct assay; TAS traceable author statement

Genes annotated directly (2):
- FTCD (formimidoyltransferase cyclodeaminase): involved in, TAS PMID:10029623
- MTHFD1L (methylenetetrahydrofolate dehydrogenase (NADP+ dependent) 1 like): involved in, IDA PMID:12937168

Further genes annotated to more specific terms (24):
- SLC46A1 (solute carrier family 46 member 1)
- AASDHPPT (aminoadipate-semialdehyde dehydrogenase-phosphopantetheinyl transferase)
- ALDH1L2 (aldehyde dehydrogenase 1 family member L2)
- DHFR2 (dihydrofolate reductase 2)
- SLC25A32 (solute carrier family 25 member 32)
- FPGS (folylpolyglutamate synthase)
- MTHFD2L (methylenetetrahydrofolate dehydrogenase (NADP+ dependent) 2 like)
- FOLR1 (folate receptor alpha)
- SHMT2 (serine hydroxymethyltransferase 2)
- GCH1 (GTP cyclohydrolase 1)
- MTRR (5-methyltetrahydrofolate-homocysteine methyltransferase reductase)
- MTHFD1 (methylenetetrahydrofolate dehydrogenase, cyclohydrolase and formyltetrahydrofolate synthetase 1)
- TYMS (thymidylate synthetase)
- MTHFR (methylenetetrahydrofolate reductase)
- ATIC (5-aminoimidazole-4-carboxamide ribonucleotide formyltransferase/IMP cyclohydrolase)
- SLC19A1 (solute carrier family 19 member 1)
- DHFR (dihydrofolate reductase)
- ALDH1L1 (aldehyde dehydrogenase 1 family member L1)
- FOLR2 (folate receptor beta)
- GGH (gamma-glutamyl hydrolase)
- SHMT1 (serine hydroxymethyltransferase 1)
- MTHFS (methenyltetrahydrofolate synthetase)
- MTR (5-methyltetrahydrofolate-homocysteine methyltransferase)
- MTHFD2 (methylenetetrahydrofolate dehydrogenase (NADP+ dependent) 2, methenyltetrahydrofolate cyclohydrolase)
